Gene set: Potassium channel complex
Species: Homo sapiens
Database: Enrichr library Jensen COMPARTMENTS
Set type: proteins located in a subcellular compartment
Resource: http://compartments.jensenlab.org/

Genes (79):
- ABCC8 (ATP binding cassette subfamily C member 8)
- ABCC9 (ATP binding cassette subfamily C member 9)
- AKAP9 (A-kinase anchoring protein 9)
- AMIGO1 (adhesion molecule with Ig like domain 1)
- CNTN2 (contactin 2)
- CNTNAP1 (contactin associated protein 1)
- CNTNAP2 (contactin associated protein 2)
- CTTN (cortactin)
- DPP6 (dipeptidyl peptidase like 6)
- HCN2 (hyperpolarization activated cyclic nucleotide gated potassium and sodium channel 2)
- KCNA1 (potassium voltage-gated channel subfamily A member 1)
- KCNA10 (potassium voltage-gated channel subfamily A member 10)
- KCNA2 (potassium voltage-gated channel subfamily A member 2)
- KCNA3 (potassium voltage-gated channel subfamily A member 3)
- KCNA4 (potassium voltage-gated channel subfamily A member 4)
- KCNA5 (potassium voltage-gated channel subfamily A member 5)
- KCNA6 (potassium voltage-gated channel subfamily A member 6)
- KCNA7 (potassium voltage-gated channel subfamily A member 7)
- KCNAB1 (potassium voltage-gated channel subfamily A regulatory beta subunit 1)
- KCNAB2 (potassium voltage-gated channel subfamily A regulatory beta subunit 2)
- KCNB1 (potassium voltage-gated channel subfamily B member 1)
- KCNB2 (potassium voltage-gated channel subfamily B member 2)
- KCNC1 (potassium voltage-gated channel subfamily C member 1)
- KCNC2 (potassium voltage-gated channel subfamily C member 2)
- KCNC3 (potassium voltage-gated channel subfamily C member 3)
- KCNC4 (potassium voltage-gated channel subfamily C member 4)
- KCND1 (potassium voltage-gated channel subfamily D member 1)
- KCND2 (potassium voltage-gated channel subfamily D member 2)
- KCND3 (potassium voltage-gated channel subfamily D member 3)
- KCNE1 (potassium voltage-gated channel subfamily E regulatory subunit 1)
- KCNE2 (potassium voltage-gated channel subfamily E regulatory subunit 2)
- KCNE3 (potassium voltage-gated channel subfamily E regulatory subunit 3)
- KCNE5 (potassium voltage-gated channel subfamily E regulatory subunit 5)
- KCNF1 (potassium voltage-gated channel modifier subfamily F member 1)
- KCNG1 (potassium voltage-gated channel modifier subfamily G member 1)
- KCNG2 (potassium voltage-gated channel modifier subfamily G member 2)
- KCNG3 (potassium voltage-gated channel modifier subfamily G member 3)
- KCNG4 (potassium voltage-gated channel modifier subfamily G member 4)
- KCNH1 (potassium voltage-gated channel subfamily H member 1)
- KCNH2 (potassium voltage-gated channel subfamily H member 2)
- KCNH4 (potassium voltage-gated channel subfamily H member 4)
- KCNIP1 (potassium voltage-gated channel interacting protein 1)
- KCNIP2 (potassium voltage-gated channel interacting protein 2)
- KCNIP3 (potassium voltage-gated channel interacting protein 3)
- KCNIP4 (potassium voltage-gated channel interacting protein 4)
- KCNJ1 (potassium inwardly rectifying channel subfamily J member 1)
- KCNJ11 (potassium inwardly rectifying channel subfamily J member 11)
- KCNJ14 (potassium inwardly rectifying channel subfamily J member 14)
- KCNJ16 (potassium inwardly rectifying channel subfamily J member 16)
- KCNJ2 (potassium inwardly rectifying channel subfamily J member 2)
- KCNJ3 (potassium inwardly rectifying channel subfamily J member 3)
- KCNJ5 (potassium inwardly rectifying channel subfamily J member 5)
- KCNJ6 (potassium inwardly rectifying channel subfamily J member 6)
- KCNJ8 (potassium inwardly rectifying channel subfamily J member 8)
- KCNK1 (potassium two pore domain channel subfamily K member 1)
- KCNK2 (potassium two pore domain channel subfamily K member 2)
- KCNK4 (potassium two pore domain channel subfamily K member 4)
- KCNK6 (potassium two pore domain channel subfamily K member 6)
- KCNMA1 (potassium calcium-activated channel subfamily M alpha 1)
- KCNMB1 (potassium calcium-activated channel subfamily M regulatory beta subunit 1)
- KCNMB2 (potassium calcium-activated channel subfamily M regulatory beta subunit 2)
- KCNMB3 (potassium calcium-activated channel subfamily M regulatory beta subunit 3)
- KCNMB4 (potassium calcium-activated channel subfamily M regulatory beta subunit 4)
- KCNN4 (potassium calcium-activated channel subfamily N member 4)
- KCNQ1 (potassium voltage-gated channel subfamily Q member 1)
- KCNQ2 (potassium voltage-gated channel subfamily Q member 2)
- KCNQ3 (potassium voltage-gated channel subfamily Q member 3)
- KCNQ4 (potassium voltage-gated channel subfamily Q member 4)
- KCNQ5 (potassium voltage-gated channel subfamily Q member 5)
- KCNS1 (potassium voltage-gated channel modifier subfamily S member 1)
- KCNS2 (potassium voltage-gated channel modifier subfamily S member 2)
- KCNS3 (potassium voltage-gated channel modifier subfamily S member 3)
- KCNT1 (potassium sodium-activated channel subfamily T member 1)
- KCNT2 (potassium sodium-activated channel subfamily T member 2)
- KCNU1 (potassium calcium-activated channel subfamily U member 1)
- KCNV1 (potassium voltage-gated channel modifier subfamily V member 1)
- KCNV2 (potassium voltage-gated channel modifier subfamily V member 2)
- LRRC26 (leucine rich repeat containing 26)
- STX1A (syntaxin 1A)
